Gene set: PMC6015598 F2
Species: Homo sapiens
Database: Enrichr library PFOCR Pathways 2023
Study: PMC6015598
Set type: genes read from a pathway figure of a published paper
Resource: https://pfocr.wikipathways.org/

Genes (10):
ATG7, ATP13A2, DNAJC13, DNAJC6, GAK, GBA1, LRRK2, SNCA, TFEB, VPS35
